Organism: Homo sapiens
Source: GenCC gene-disease validity submissions

Genes (1):
- DYNC2LI1 (dynein cytoplasmic 2 light intermediate chain 1): strong (autosomal recessive, Labcorp Genetics (formerly Invitae)) PMID:600725 PMID:15371312; definitive (autosomal recessive, G2P) PMID:26077881 PMID:26130459; strong (autosomal recessive, PanelApp Australia) PMID:33030252

Disease: short-rib thoracic dysplasia 15 with polydactyly
Identifier: MONDO:0014907
